minus-end-directed vesicle transport along microtubule
Dictyostelium discoideum, Gene Ontology annotations

The directed movement of a vesicle towards the minus end of a microtubule, mediated by motor proteins. This process begins with the attachment of a vesicle to a microtubule, and ends when the vesicle reaches its final destination.

Identifier: GO:0072382
Synonyms: microtubule minus-end-directed vesicle localization
Parent terms: is a vesicle transport along microtubule; is a minus-end-directed organelle transport along microtubule
Aspect: biological process
Evidence codes: IC inferred by curator; IDA direct assay

Genes annotated directly (2):
- dhcA (cytoplasmic dynein heavy chain): involved in, IDA (has input minus-end-directed vesicle transport along microtubule) PMID:19864630
- dicA (cytoplasmic dynein intermediate chain): acts upstream of or within, IC (has input endosome) PMID:19864630 | involved in, IDA PMID:11896193
